Organism: Mus musculus
Source: ChIP-Atlas target genes
Method: ChIP-seq peaks within 1 kb of the transcription start site, averaged over public experiments; at most 1,000 genes are listed

Genes ranked by mean peak score (992):
Oasl1, Erdr1x, Rps29, Tmem267, Grhl1, Chmp6, Kcnk9, Sspn, Sfi1, Tmem54, Crebzf, Cflar, Cpsf1, Plekhg1, Lage3, Gmeb2, Map2k6, Plag1, Unc45b, Nfia, Jade3, Abca12, Tmem229a, Ppp2r5a, Slc25a24,
Hltf, Mtres1, Ggnbp2, H1f0, Top2b, Smarca5, Exo5, Fxn, Pim3, Hsd17b10, Dux, Ifi44l, Tsnax, Ube2f, Lims1, Layn, A930007A09Rik, Arl5a, Trim65, Rnf6, Awat2, Dpp9, Zmynd8, Asmt, Zfp563,
Slc39a1, Bbs2, Ralyl, Kcnj6, Fam162a, Mix23, Ldhc, Itih5, Atg4c, Hoxa4, 1700016H13Rik, Exoc2, Cpt2, Ext1, Gpr68, Shisal1, Wwc2, Seh1l, Rttn, Rufy2, Fam167a, Hs3st6, Eif4h, Zfp382, Cacnb2,
Ppib, Mtg1, Lrp1, Atf1, Cnot6l, Pde6d, Cops7b, Rab23, Commd1, Tcf24, Pex5l, Vmn2r4, Get4, Ern2, Mknk2, Igf2r, Zeb2, Hhip, Higd1a, Tob1, Klhl25, Trim3, Ctbp1, Chmp5, Bag1,
Rab3ip, Dst, Chil5, Cdc42se1, Bend6, Spata31e2, Ascl4, Xkr4, Ddx39a, Plxnd1, Eefsec, Arap2, Ap5b1, Zfp65, Zfp839, Npr1, H3c6, Rora, Gip, Ffar4, Mrps24, Hmx2, Gna12, H13, Cdv3,
Tanc1, Mxd4, Psmd14, Rnf208, Evpl, Htra1, Tsen15, Pdk1, Or11m3, Grb2, Fam13b, Afdn, Mast2, Fbrs, Sesn1, Pfkfb3, Glcci1, Atosa, Alas1, Tapt1, Zfp944, Zfp758, Trabd, Tcn2, Rbm25,
Ifi27l2a, Cnpy3, Washc5, Sdk1, Nsmce2, Mkrn1, Arl8a, Mapkapk5, Rnf111, Adap1, Gapvd1, Cdk14, Pxk, Dlg3, Cnot3, Dcaf10, C1qbp, Perp, Klc1, Sdhaf1, Duxf4, U2af1, Cnnm3, Celf2, Ralbp1,
Myo6, Ankrd13d, Znrf2, Trim26, Ppa2, Jmjd1c, Usp10, Tmem268, H3c13, H2bc18, Dnaaf2, Tmsb10, Thoc2l, Ndufb4, Mtmr2, H1f2, Auts2, Zfp746, Cox5a, Parp8, Aebp2, Zfp276, Vps9d1, Sash1, Rela,
Bmp2, Zswim7, Ttc19, Phf20l1, Elk4, Rmi2, Lrrc58, Cnn3, Rrs1, Pik3cb, Paip1, Polr3gl, Zfand6, Vapa, Tmem181a, Tatdn3, Suclg2, Rp9, Rb1, Nsl1, Mpzl1, Klhdc8b, Gpr27, Fbxw8, Ccdc71,
C330018D20Rik, Map1lc3a, Lgr6, Kbtbd2, Cdc42bpb, Camk2d, Tsfm, Smurf1, Lamp1, Cnbp, Zhx3, Txnrd1, Bola3, Agpat5, Zfp978, Rnf145, Rnaset2b, Rnaset2a, Phc3, Lig4, Gatad2a, Emid1, Derl1, Abhd13, Atl2,
Wee1, Slc39a13, Slc22a15, Dennd6a, Ywhah, Siva1, Siah1a, Pdik1l, Dexi, B4galt2, Ak4, Adamts12, Stam2, Slc36a4, Ptov1, Pank2, Mras, Mfsd12, Mef2a, Gm13290, Gm13289, Gm13285, Gcsh, Clcn4, Tmem250,
Tatdn2, Msl2, Map4k5, Maneal, Itgav, Dtx4, Atl1, Ankrd12, Calm1, Brf1, Tor1a, Selenoi, Rffl, Pard3, Lsm6, Fam117b, Cd47, Avl9, Api5, Ttyh3, Tmppe, Gpr157, Gpam, Ccdc186, Cbr3,
Tmem120b, Spire2, Sec63, Pear1, Ostf1, Nudt9, Nmrk1, Ncbp2, Kcnk12, Fam227b, Dtwd1, Ncbp2as2, Zfp385b, Zdhhc3, Fitm2, Fip1l1, Exosc7, Abcc1, Uhmk1, Ube2e2, Smim13, Slc25a33, Scmh1, Pcnx2, Dot1l,
Ciz1, Xpo1, Vps4a, Tprkb, Speer4f2, Slc25a25, Pou3f1, Nhlrc1, Ncor1, Nat8f1, Naif1, Hip1r, Esyt2, Ero1a, Epha7, Elac1, Dyrk1a, Dip2b, Cited4, Arl9, Ankrd52, Ube2g2, Hif1a, Cd63, Mrpl40,
Lonp1, Hira, Catsperd, Tnrc6b, Slc16a1, Prpf4b, Hint1, Ebf1, Zfp623, Shox2, Rdh10, Rap1b, H2az2, G3bp2, Exoc5, Ap5m1, Twsg1, Tbc1d12, Rgl2, H3c15, H3c14, Acot4, Susd6, Rpl14, Ptms,
Phf12, Zdhhc21, Trim39, Tmem260, Syn2, Slc7a6, Slc19a2, Sh3glb1, Rif1, Rexo2, Rere, Prkci, Podxl2, Pdcd2l, Osgep, Lrrc3b, Lemd3, Hnrnpd, Hells, Haus1, H3c3, H2bc3, Gng12, Galnt7, Fzd6,
Fnbp4, Eif4e2, Dop1b, Ddost, Bckdhb, B4galt7, Atp5f1a, Arhgef12, Apex1, Akap13, Aard, Qng1, Zc3h15, Syde2, Snx6, Slc35d1, Pet117, Nbeal1, Lmtk2, Kat14, Gorasp2, Galnt12, Elavl1, Anks6, Afg3l2,
Zfp800, Ube2j2, Spats2l, Snx3, Smad5, Nap1l4, Naa20, Klhl42, Hdgfl3, Fxr2, Eprs1, Barhl1, Ajap1, Actl6a, Ubl3, Snx4, Scaf11, Pparg, Pip5k1b, Pdzrn3, Ing2, H2bc12, H2ac12, Etv6, Cldn10,
Atrn, Actr3, Zfp810, Zfp236, Smad1, Sav1, Rps3a1, Iffo2, Atpaf1, Akap11, Wdr12, Stag1, Smyd2, Rasgef1c, Rab22a, Prkar1a, Hoxa5, Gpr180, Carf, Vps26b, Smc3, Ppp2ca, Plbd2, Pigq, Ncapd3,
Ddah1, Adnp, Twist1, Smg5, Pi4k2b, Ndst2, Hp1bp3, Ctnnal1, Brd1, Bmpr1a, Ankrd40, Aff1, 2310022B05Rik, Zc3hav1l, Nipbl, Klhdc2, Gm13288, Efhd2, Aff4, 6430548M08Rik, Rrn3, Otud1, Mrs2, Foxj3, Zfp91,
Wnt4, Wdr53, Vps54, Vdac3, Vangl1, Usp24, Ube2q2, Ubald2, Rhbdl3, Nos1ap, Myh14, Lpxn, Gls, Frrs1l, Fbxo45, Anapc11, Alyref, Zbtb9, Zbtb7c, Thap4, Tbc1d7, Tamm41, Snrpb, Slc44a2, Ryk,
Ptdss2, Prkar1b, Pcbd2, Otub2, Nr2c2, Ndst1, Kras, Inpp5a, Hectd4, Gnaz, Glrb, Fbxo4, Dnaaf5, Ccng2, Atg4b, Arhgap28, Taf1d, Ssbp3, Rnf187, Ptpmt1, Ptk2, Pex11b, Lama1, Bkgd, Zmat3,
Ubtd2, Tmed2, Tada2a, Rusc2, Nckap1, Tmed7, St3gal2, Rsrp1, Rbm39, Pithd1, Parp12, Iba57, Eif1a, Cyb561, C1galt1, Phf21a, Inka2, Homer3, Gnai1, Fkbp4, Cxcl14, Atmin, Zeb1, Tmc7, Tbc1d2b,
Smtnl2, Sgms1, Rnf24, Ppm1a, Mbd2, Map3k2, Gemin7, Etnk1, Ccnjl, Capn7, Xpo7, Ube2d3, St3gal3, Snrk, Smarcc1, Serf1, Rhou, Pwwp2a, Ptp4a2, Pradc1, Peli2, Nsmaf, Kdm3b, Faim, Dhx16,
Dhcr24, Cct7, Arfgef1, Acot6, 2900026A02Rik, Zswim6, Zmynd11, Usp46, Tmem131, Slain1, Rnf146, Ptbp2, Mib1, Lrrc4, Itsn1, Hs6st1, Gpr45, Fcer2a, Dvl1, Cryzl1, Cdk13, Asic2, Ascc3, Ubr5, Stk38,
Slc16a12, Sirt7, Gcn1, Engase, Coa8, Cenpb, Bag5, Sbk1, Pkp1, Pdcd6ip, Mark1, Itsn2, 2810459M11Rik, Zfp644, Tmem165, Slc27a2, Retreg2, Phf10, Pdxp, Nfkbiz, Map3k4, Fbxl15, Dipk1a, Cnppd1, Cebpb,
Amigo1, Zfp692, Tusc3, Ttc7b, Lyset, Stk24, Rnf26, Rcn2, Prkaa2, Nfat5, Ndfip1, Moap1, Itpr3, Ints8, Gtf2a2, Fbxo22, Fam177a2, Fam177a, Edem3, E2f5, Dnajc10, Cfl2, Cdc73, Aven, Aig1,
2510002D24Rik, Zmiz1, Zfp3, Vac14, Tpcn1, Stk3, Radil, Mogs, Mcrip2, Drc10, Fa2h, Ephb6, Ccdc71l, Bnip2, Agfg1, Xxylt1, Txnl4a, Tnrc6a, Tlcd3a, Rcc1, Slc61a1, Klf14, Gmds, Naa12, Ank,
Tbca, Stox1, Srsf9, Rpsa, Rps8, Rcor1, Ppif, Plekhh3, Nkd1, Icmt, Gfod1, Fbxw4, Ankrd50, Zswim5, Zfp963, Zcchc3, Wtap, Tnpo1, Tgfbrap1, Tdrd3, Rnf166, Reep1, Rc3h1, Ppp1r13b, Olfm1,
Npas3, Nipsnap2, Mapk6, Fzd9, Fgf18, Fbxl7, Evl, Dpy19l1, Dmrtb1, Ddhd1, Ctu2, Cdk5r2, Adgrl1, 6820408C15Rik, Tnrc6c, Sestd1, Scamp1, Nsf, Morc3, Evi5, Ap1ar, Vcpkmt, Setd6, Rcc2, Rasgef1b,
Rab11a, Pus7, Prkar2b, Ppm1e, Nup50, Nr2f2, Mlf2, Igf2bp2, Gsk3a, Fem1c, Dnajb14, Brwd1, Arid2, Acot2, Usp48, Tcte2, Notch2, Lsm11, Kctd20, Fbln1, Actn4, Zfp451, Vps13b, Usp25, Satb1,
Rabl6, Micu2, Hspg2, Grhl2, Gars1, Dnaja2, Pygo1, Ptbp1, Nrip1, Mia2, Donson, Brd4, Ahcyl1, Tmf1, Spint1, Rubcn, Fyttd1, Fbxo9, Fam193b, Dusp1, Cilk1, Vav3, Uba6, Tspyl1, Trim44,
Tmem108, Slc25a3, Sh3d19, Setx, Rtn4, Rnf220, Rbm46, Pmpca, P2rx4, Ntrk1, Mthfd2l, Lmln, Kif1b, Kansl2, Igsf11, Igfbp2, Gpbp1, Gls2, Entr1, Eif4ebp1, Derl3, Coro6, Cep126, Cds2, Ccser1,
Bend3, BC005537, Atp11b, Actr5, Zfp407, Vps37b, Usp31, Ubr3, Trpc1, Trim71, Trim7, Trank1, Sos1, Slc39a10, Sirt1, Rbmxl2, Rassf10, Ptch1, Pex7, Otulin, Mlycd, Klhl21, Gnb2, Gnb1, Glis1,
Fam241a, Egln1, Dnaja1, Cdk8, Cdk2ap1, Cdc42ep1, Capn2, Abcb4, AI661453, Cimip3, Zfhx3, Zcchc14, Sybu, Slc15a4, Senp2, Ptpru, Pm20d2, Phtf1, Pgp, Nkx2-4, Ivns1abp, Eif2ak3, Dsg2, Yif1b, Rnf10,
Raly, Rab7, Ppp1ccb, Mfsd6, Ints12, Gstcd, Bend4, Atp2b1, Zfp777, Zfp516, Ssx2ip, Sertad4, Inafm1, Gxylt1, Ets2, Bloc1s4, Ankrd46, Zbtb38, Ripor1, Otx1, Isca1, Fjx1, Ccnl1, Angel2, Pip4k2a,
Mif4gd, Insig1, Dtnb, Appbp2, Zfp523, Tnks2, Sp2, Sdf4, Fam53b, B3galt6, Zbtb8a, Wbp4, Ttc41, Tmem201, Stim2, Spats2, Rras2, Rab11fip4, Pax1, Ncoa2, Maco1, Inhbb, H2-Q9, H2-Q7, Gpr153,
Elf1, Ypel5, Tdp2, Prrx2, Crtc3, Cpd, Acot13, Zfp12, Zfp1, Wwc1, Tulp4, Srf, Slc12a5, Sike1, Rnf7, Rad54l2, Mycbp, Lamc1, Hsp90aa1, Atp13a3, Arhgap10, Zfp518b, Vps26a, Gigyf2, Dgkh,
Chmp4b, Atp5mc2, Tcf7, Tbc1d8, Pgrmc2, Pdcd2, Dock7, Ccar1, Bcl7c, Acot1, Rfxap, Prex1, Man1a2, Hgsnat, Entrep1, Acvr2a, Tfeb, Slc30a9, Kmt2a, H2bc15, H2ac15, Foxk1, Cenps, Pim1, Lpin2,
Hipk3, Arhgef17, Lrrc10b, Lemd2, Dnajc8, Chst2, Atp5if1, Lypd6, Ltb4r2, Wdr70, Slc16a10, Osbpl11, Ybx3, Ppp3ca, Mxi1, Nudt17, Adgrg6

Factor: Grhl3 (grainyhead like transcription factor 3)
